Organism: Homo sapiens
Source: miEAA, miRPathDB GO Biological process mature

microRNAs (40):
hsa-miR-378e hsa-miR-34a-5p hsa-miR-155-5p hsa-miR-139-5p hsa-miR-6826-5p hsa-miR-206 hsa-miR-125a-5p hsa-miR-138-5p hsa-miR-210-3p hsa-miR-378i hsa-miR-625-3p hsa-miR-22-3p hsa-miR-27a-3p hsa-miR-200b-3p hsa-miR-1179 hsa-miR-200c-3p hsa-miR-451a hsa-miR-494-3p hsa-miR-875-5p hsa-miR-34b-5p hsa-miR-378d hsa-miR-422a hsa-miR-126-3p hsa-miR-378c hsa-miR-29b-3p
hsa-miR-378f hsa-miR-378b hsa-miR-26a-5p hsa-miR-196b-5p hsa-miR-144-3p hsa-miR-4638-3p hsa-miR-200a-3p hsa-miR-181b-5p hsa-miR-378a-3p hsa-miR-153-3p hsa-miR-378h hsa-miR-34a-3p hsa-miR-181a-5p hsa-miR-223-3p hsa-miR-133b

microRNA set: cell death in response to oxidative stress
